Naive T(Th0) cell, Lymph node
Homo sapiens, CellMarker 2.0

Cell Ontology: CL:0000898
Papers: Key diagnostic markers for autoimmune lymphoproliferative syndrome with molecular genetic diagnosis. Blood 2020 (PMID 32599613)
Tissue: Lymph node
Condition: normal

Marker genes (1):
- CD45RA: experiment (PMID 32599613)
